Gene set: amino acid catabolic process
Species: Homo sapiens
Database: Harmonizome dataset GO Biological Process Annotations 2023
Description: The chemical reactions and pathways resulting in the breakdown of amino acids, organic acids containing one or more amino substituents. (Gene Ontology, GO_0009063)
Link: http://amigo.geneontology.org/amigo/term/GO_0009063
Set type: biological process
Association: gene-biological process associations from curated gene annotations
Measurement: association by literature curation

Genes (39):
ABAT, ACMSD, ALDH4A1, ALDH5A1, ALDH6A1, AMDHD1, BCKDHA, BCKDHB, BCKDK, BLMH, CARNMT1, CARNS1, CBS, DBT, DDO, DLD, ECHS1, ETFA, ETFB, GOT2, HAL, HDC, HIBCH, HNMT, HOGA1,
IDO1, IL4I1, IVD, KMO, KYNU, MCCC1, MCCC2, MTRR, OTC, PRODH, SARDH, SLC25A44, THNSL2, UROC1
